SMAD4 (SMAD family member 4) (part 5 of 6)
Homo sapiens, GTRD 20.06

Method: at least one ChIP-seq meta-cluster of the factor in the promoter, -1000 to +100 bp from the transcription start site

Bound genes, continued:
SNORD60 CTTN NTAN1P3 P4HTM AL450468.2 ORMDL3 ISCA1 NEK11 SPMIP5 ZKSCAN4 NUMA1 AHCTF1 RPLP2 MEMO1 FBXO4 ENSG00000232334 CITED2 ENSG00000250600 KCNH1 LINC00964 ENSG00000177738 CDIPTOSP LOC105372710 EEF2KMT ENSG00000267396
UPP2-IT1 SCO2 KCNH8 ENSG00000271335 MRTFB CEP350 ETFBKMT DNAI7 TBX21 AC068418.1 FSTL3 CSPP1 AC025259.1 INPP5E NTRK1 SEC14L1 ENSG00000258691 TULP3 ENSG00000272980 AC074032.1 SNUPN CYGB RRAGD LINC01910 TMEM14A
RNU4-9P STT3B ZNF808 LTBP4 CFAP20 AL732314.6 TBC1D13 PER3 ACTBL2 BSN-DT SLC16A10 AP3M2 POLDIP2 CEP112 PPP1R2 ORAI3 GMPS EML2 CFAP58 ENSG00000283143 TFRC ENSG00000130703 ARRDC1 QARS1 LOC124902769
GPR137C FLJ13224 RHBDD2 AC067817.2 NCOA7 ENSG00000257252 C11orf52 CEP15 MOB1B ENSG00000231770 PCGF3-AS1 MESP1 POLR2M PRDX1 COMMD3-BMI1 SYT7 DNAJC25 SNORD118 AL157373.2 NEMP2 ZDHHC11 S100A4 MAPK6 CCDC138 ENSG00000226330
SRSF8 AC098934.4 FUBP1 RPPH1 PGBD2 RNVU1-3 PTHLH ENSG00000268163 LATS2 IGSF9 MIR4482 EXOC4 ASIC3 PSTK NXT2 DESI2 TVP23C LAMP2 AP005203.1 EMB CD24 CLIC1 KMT5C SETD4 UBAP2
IL17RC ZNF219 MCCC1 NODAL TCEAL8 ENSG00000228322 ENSG00000267395 PGM2L1 GSR ENSG00000283228 RN7SKP127 POP4 RBM45 ZNF780A C2CD2L XKR9 KCNT2 HNRNPDL TOMM22P4 SNX33 RIGI RBM12B-DT CDK3 PIGL KDM6B
AL136131.3 SDHAP3 DACT1 ENSG00000258457 CDKL3 AC008073.1 BSG ENSG00000203804 AC122710.1 RN7SL803P ENSG00000270761 TNFRSF11B SP5 TLE1 RCOR2 LRRC8E TMEM248 ZFP64 SLCO2A1 AC137590.2 ZHX1 XPO6 HLCS MED17 AC022498.1
FAM228B LZTFL1 SCRIB AC091965.1 AAK1 AC015726.2 SPATA41 RHOBTB2-AS1 ENSG00000260338 TBX22 MSMP BRCA1 ENSG00000267178 AC024267.6 AP000347.2 FGL1 AIFM2 ALDH9A1 PRSS27 COX6A1 ENSG00000248884 TRAM2-AS1 ENSG00000267110 BPIFB2 USO1
MILIP AL031848.2 MT-TE BUD31 C14orf119 ENSG00000198948 MSC-AS1 ERCC6L2 KIAA1143 CHST12 AC021594.2 MOCS2-DT ADGRG7 IAH1 MYO16 BSDC1 ENSG00000276470 PCDH1 DAXX TRIM16 PPARG STX16 RNU6-999P MGST1 RELB
HSDL2 FABP1 ZNG1E TXNDC16 ORC1 CYP2E1 ZNF254 LOC642361 ENSG00000241439 RNU5B-4P ENSG00000279322 MEIS1 RN7SKP114 P3H2-AS1 ENSG00000234261 ZKSCAN5 NLRP1 NFIX FGF14 SYAP1 SMPDL3A SLC2A6 ENSG00000218175 ITGB6 ENSG00000177822
LOC105376174 SCUBE3 OGFOD3 ENHO AVL9 TRIM14 AC079610.1 AC006450.2 EGFR Z97198.1 RNU1-5P RN7SK ZFAND5 EDRF1 BDNF-AS LRRFIP2 KRT17 SMS AL117332.1 BET1L CHRNA4 ENSG00000156273 AL157371.1 ENSG00000268279 LBX1
NCOA2 TEKT3 RNU6ATAC AC106739.1 ENSG00000227014 ADAMTS15 SPOPL INO80D ACTR5 MAPK15 AHSG RANBP2 CHDH MAPK8IP2 LINC01829 RPS5 HOMER1 ANKDD1A RNF44 CSF3R UNC80 ENSG00000228572 AC009961.1 HSPBP1 PELO
DCTN1 SNORD1C FDPS LOC388282 ERI3-IT1 PPP1R15B ENSG00000229766 TMEM254 TLE4 PTPN23 MED1 MARK3 HSPA9 GLUD1 ENSG00000196096 FBXO33 AC068389.2 AC080078.1 AC009309.1 PITPNM3 NMBR RPL10A SPINT2 CDH2 RCC2-AS1
ANO2 SPACA5 RABL2A CDHR2 ACER3 LAMTOR3 ODAM IGFBP2 AL365436.2 LSAMP ZNF649-AS1 LRP4 CDK5 HPX ATP6V0A2 ENSG00000224331 AC011374.1 PEX39 LINC02323 PCDHGC3 KCTD9 TRIM21 PSMD11 TSC2 NECTIN1
ILRUN RPS17 NEK10 PSMB5 AC017104.3 ENSG00000277981 CA13 EPHA5 NIT1 SLC27A5 RRP1 PDRG1 CPLANE1 ENSG00000280890 LOC730668 IMPA1 ACO1 TVP23B ENSG00000258777 AP5M1 ENSG00000248127 DUSP3 SSR3 CKMT2 YIPF2
ZNF225 KCP ENSG00000223458 RAD23B ENPP3 LDLRAD4 MTARC2 STK35 TMEM200A NINJ2 JAM3 TMEM150B SLC17A1 TMEM86B NPAS3 RPLP0 SMIM2-AS1 JCAD PMS2CL ENSG00000248461 RBM33-DT CFAP36 SULT1B1 SRF DNAH14
THBS3-AS1 BMERB1 PLLP MIR425 CAB39 ENSG00000166272 ZNF276-AS1 ENSG00000279491 ENSG00000233246 FLCN WDR87 TFAP4 ENSG00000273171 AP4S1 CCDC39-AS1 KDM3A SOX9-AS1 HMMR EEF2K ANAPC13 ZDHHC1 NTMT1 SYNE3-AS1 SRSF4 PDPK1
AC090630.1 AC016405.2 FOXP4-AS1 SLC22A11 IWS1 NDUFA9 LRPAP1 EIF3G IGFBP1 POLR2E CCT6P3 NAGA PTK2 LOC101927259 SBF1 PAQR9-AS1 AKAP9 FZD6 ENSG00000217372 TIMELESS ENSG00000268858 CALML4 PTH1R TUBD1 ENSG00000262801
RESP18 HSP90B1 TTL RAD52 PRKY SNAPC4 ENSG00000280607 TMED1 TRIM67 PSMB4 KCNV1 SIKE1 SVOP KRABD4 MZT2A RNU7-88P ANKS4B TMEM14B-DT EVI5L AL033528.2 FAM174C CRYBG3 TOM1L1 CDYL-AS1 IL21R
MIR618 CLMN ENSG00000260352 IFTAP SUV39H1 CSTPP1 CNKSR3 CCM2L MRPL42 FST EZR MRPS30 APLP2 ENSG00000229666 AC113146.1 RAB22A SLC25A5 KLHDC8A SLC12A5-AS1 GALNS GNA15-DT DORIP1 ITGA2B RNU2-54P ENSG00000249216
DNAJC11 ZNF263 B4GALNT4 RRP7A MIF4GD CDHR5 GPR6 ENSG00000281348 EPM2A ENSG00000228616 ZNF629 RHEX RUVBL1 HCG18 AL592402.1 NT5DC2 ENSG00000281010 ENSG00000251583 ENSG00000215440 TPMT SLC39A8 TCAM1P DKK1 DNAJC21 CTNND2
ADAMTS10 ENSG00000272298 MTSS1 ENSG00000250654 KLHL32 PDK3 PEG10 LINC01126 POMT1 MYCL CHTOP NDRG1 KCTD13 TSPAN13 SEC23IP RNU6-745P GPER1 DEXI NKX3-1 TTC9 NINJ2-AS1 LOC375196 TMEM185A LINC02722 ARHGEF9
DAPK3 ENSG00000260806 AP001469.3 ZNF783 MIR3649 DEFB1 LPIN3 ACBD4 PRM2 RNU6-1208P DDX27 ARHGAP25 MPIG6B MIR5091 CLYBL CAMK1D PITX1 RNF122 SLC39A14 RNA5SP21 CAPN10-DT CSNK1E LIFR GPC4 KCTD3
NUDCD1 SNHG16 MLC1 SUSD6 PSMC1 SNX21 GATD1-DT ZNF721 VPS13D AC068205.2 CLEC20A LCK AC108515.1 SLC6A12 ZSCAN5A-AS1 RPL3 CASP8 RETSAT EXOC5 TNFRSF14 FSTL1 TRAF1 MEX3C TMEM45A AP003498.1
AC115102.1 STATH RABEP2 COA3 ENSG00000245958 SLC7A11 TMEM82 LOC100652758 ADAM15 IPMK ENSG00000196605 HIPK1-AS1 AC005537.1 AL645608.1 BZW1-AS1 AC026191.1 ARMC8 RNU5A-8P PIK3C2B ECE2 LINC01124 ENSG00000225264 ABHD17A DEDD2 CTBS
ACAP1 CLTC MRPS24 PLAAT1 CTSA OSBP2 TMEM164 FAM228A ENSG00000248334 LINC02418 MME DDX31 HNRNPUL1 ENSG00000225407 C1orf94 RPL35AP10 SLC25A34 ZNF66 RABGAP1L-DT CEP70 PES1 ERP29 PGAM1 NCBP2 LRRC3B
MND1 PLTP LEF1-AS1 RAB4A-AS1 ENSG00000261886 SLC47A1 CCDC170 SLC28A2-AS1 NDUFB1 TIMM50 ENSG00000238132 PRPF19 PIK3C3 CIMIP2B ENSG00000253981 MAPT LINC02251 FARS2 LINC03014 AC005229.4 PDE2A-AS1 RORA-AS1 SC5D AHNAK ENSG00000213999
PI4KAP1 AP3B1 ENSG00000228839 LINC02093 AQP7 RPGR IL5RA LINC02210 AMOTL2 ENSG00000228350 REL-DT PITPNM1 ARL6IP4 PYROXD2 RAB30-DT AP3D1 KBTBD11-OT1 CST3 ARRB1 ENSG00000283460 PPP5D1P EGLN3 JMJD8 H4C2 ENSG00000235020
ENSG00000259353 EPHB3 PSKH1 ENSG00000255507 MCC FN1 VPS8 MTMR9LP TPD52 SP3 ZNF558 ENSG00000228620 NIM1K NDUFA6 SLC35A2 MIR586 C10orf88 AC122688.2 BAIAP2L2 THSD4 ENSG00000235021 FCGRT EIF5 DNAAF11 DGAT1
LCORL SEPTIN7P13 CENPA CLINT1 NDUFV3 ENSG00000250376 SYT13 TAB3 AC254629.1 WASHC2C BICRAL TOE1 ECHS1 FHL1P1 ASB2 AC008667.4 HSD11B2 ELK4 AC009269.5 SLC35E4 TTI2 LOC124900193 GRIN2A CRYM TNFRSF1A
PIK3R2 OSBPL6 CASTOR1 ATP5PF FEZF1 FAM110A ENSG00000235663 AL139383.1 NICOL1 SH2D4A C1orf53 CCL20 PTPRM ATG12 MCM8-AS1 SHBG CLSTN2-AS1 AC015660.2 ART4 EIF4E2 COPS8 USP34 CASK RNA5S17 ZNF41
ASIC1 DLL4 ATP6V0A4 FOXQ1 PHC2 CCDC70 GOT2 PCDHGC4 ATP5MJ LINC02742 AC010976.1 USP27X-DT ENSG00000266920 EPHA5-AS1 TPM4 SIAH1 IZUMO4 FOXB1 ENSG00000268643 NDUFB7 EVC2 THAP10 SUSD2 CTR9 ENSG00000260572
SOX13 BSCL2 FEM1A MTBP ENSG00000273272 SMUG1 ZNF251 NUTM1 ENSG00000231827 ENSG00000271680 ST8SIA2 AC010761.5 U2AF1L4 BORCS8 DHX32 GMFB SF3B3 SLC19A3 ENSG00000257135 C16orf95 SIAE CTNNA1 BCL2 RNU6-1158P ENSG00000253234
EIF4A1 ARHGAP12 BBS4 DPY19L3 TXNL1 THAP7-AS1 ZMAT5 RPS6 CFAP97 AP003181.1 ZNF8-ERVK3-1 PRR15 MMP16 ENSG00000264538 TUB RARRES2 FBRSL1 ANP32E TMEM39A NCOA1 ENSG00000255585 KLHL2 ENSG00000227195 WDR89 CACTIN
ENSG00000188280 GSN SPRYD4 MIR548H5 ENSG00000247735 MAST2 RPS15P2 USP1 R3HDM4 RNU5F-1 ECI1 ASB1 XPC TAF13 RNASEK C17orf114 SGMS1 UCK2 KLHL18 VKORC1L1 IL4R C19orf73 CFAP65 YIPF4 SNRNP35
ARLN IDS JAK3 COG1 ENSG00000231170 SERPINA12 SULT1A1 TEFM YWHAEP7 AL355870.1 VASH2 IMMT AC005592.1 ENSG00000226355 PIP4P1 CDC27 ENSG00000004866 PPP2R2A SLC39A3 NKAPP1 NT5DC4 TADA2B LOC124909376 R3HDM2-DT FASTKD4
ENSG00000264775 SLFN12 PPT2-EGFL8 NEK1 PRDX6 ARID2 AL355581.1 GOLT1A HAL IDH2 RPS6KA4 NPEPPSP1 HDAC11 UQCRFS1-DT ERBB2 RGS3 PROK2 ENSG00000258017 VWA1 STOML2 ZNF343 CASP2 IGLV11-55 SDC2 ODAD1
DCAF5 hsa-mir-423 ENSG00000250244 RPS13P1 ENSG00000271980 TMEM59L NUDCD3 PACRG GNAQ SGTB ZNF793-AS1 CUTA CHMP1A AC005912.2 CIAPIN1 CCT4 ENSG00000279913 ZBTB7A MTMR8 R3HDM1 ZNF443 JPT2 MIF4GD-DT ARPC1A RRP12
ENSG00000283196 TRGV7 THUMPD2 ADO FDXR SHB SSR1 IL12A INO80B-WBP1 ENSG00000265888 ENSG00000256594 AC005486.1 ENSG00000281937 SLC35B1 EDC4 INHBE SCO1 GSX1 ENSG00000271086 TRIM37 MIR6821 CDH22 SIL1 ENSG00000251026 TMEM220
FABP5P3 DYNC2I2 DGCR8 SH3KBP1 SP100 OSGEPL1-AS1 TEAD2 PIGU GCLC SEPTIN7P1 GDPD3 COMMD9 F2 YWHAB ZNF252P ENSG00000215464 KPTN CHCHD1 LINC02980 EIF2AK4 ENSG00000262879 MYC ITGA5 ABL2 ACP2
TIPIN SRP72 ENSG00000223478 GPX1 CXCR5 ZNF669 TTC3 COX8A AC011462.2 TAX1BP1 MIR149 AC123595.2 RPAP2 RPS29 CPOX LINC01359 MSL3 SERPINB6 TMEM217 ZFAND4 ENSG00000264148 TTC32 ASXL2 AL121906.1 NEUROD1
NT5E HNRNPAB LACC1 AL356753.1 CBR1 CSRP1 PRKCZ-DT OCIAD1 GLMP LOC100130612 SACK1D LOC124906209 TTC36-AS1 PALM2 AC126773.6 ARL2 CADM1 PMF1-BGLAP PRKCH ENSG00000238279 WHRN WASF2 APP ENSG00000225292 ENSG00000260285
AC020891.2 PRKAR2A CFAP54 HES1 MRPS25 POLR1G PAICS KRTAP3-1 TTC23 TRABD2B ENSG00000105889 ENSG00000279591 ITIH5 TRIM40 AC051619.6 CCDC86 LONP1 ENSG00000142539 MAP2K1 MBD2 ZNF552 DGAT2 VLDLR-AS1 NEURL1 NRG3
COL7A1 ENSG00000275688 JTB CACFD1 IER3 YDJC RPS6KB2 H2AC21 CCNL2 TDG NOP56 TIMM21 TOGARAM1 TNIP3 ME1 NFKBIA ASB16-AS1 C2orf92 KRT15 AC011511.3 ENSG00000255517 ARL8A PKN2-AS1 RNASE4 STMN1
RILPL1 UBE2H SLC38A6 CHM ENSG00000213888 RHOT2 INKA1 ATG3 NOTUM CD151 SAPCD1 ENSG00000216906 PXDC1 BABAM1 TMEM38BP1 C17orf67 ZNF770 IFFO1 ZNF682 CHID1 HEXIM2-AS2 ENSG00000260375 RNVU1-2A ZNF526 DNAJC19
ETS2 KLHL38 OLIG1 SNORD84 TPT1 C11orf65 PTGIS MAFK PGRMC1 AC118658.1 DHX38 TNC ENSG00000268266 ADAMTSL4 DEDD FAM193B MIR99AHG MAN2B2 INO80B LARP7 FAM107A SNRPA DVL2 RNF32-DT RMP64
OGG1 CILK1 MTSS2 ENSG00000230647 MRPL45 ENSG00000245261 TXNIP VSTM2A DNAAF4 PDZRN3 TMEM147-AS1 PDLIM2 SYNGR2 TBC1D12 ENSG00000279584 MYH7 DNAJB5-DT AC011005.4 ZNRF3-AS1 KCNK12 CIBAR1 ZCCHC17 SYNGR3 TMEM14B ATG16L1
HM13 RBBP8 CHD1L SNX24 LUCAT1 ZNF286A VWA5B2 RFPL2 TEAD4 ENSG00000228918 ENSG00000227755 HMGB3 TRMT61A TMPRSS3 CPEB3 USP24 RBMS1 NFIA-AS2 ENSG00000231188 SLC19A2 ENSG00000197376 MCMBP ENSG00000250200 SAXO6 PDZRN4
ARF5 TMEM131 AC015936.2 CASTOR3P ZMYND11 LRRC8C-DT SNORA50C GCNT3 FPGT KCTD8 YY1AP1 SLC26A6 VEZF1 PSAT1 COPZ2 PIK3R3 AC015813.4 CBX7 TAOK1 KIAA1614 SRFBP1 ATG2A LINC01843 AL583722.2 UFL1
HMGCS1 XRRA1 PKN3 MYO6 LINC00467 ENSG00000267740 CDKN2C WDR73 PLCD4 DYNLT2 USP4 ANKRD16 IFNLR1 RCAN3 AP000350.5 GLB1L3 UGGT1 LSM1 MRPL11 PDK1 BAZ1B PALS1 TRA2A PGBD4 MTMR14
ENSG00000259354 BZW1 ENSG00000241035 RBM47 FAM3A HLA-E AC092120.1 ACD FBXO6 STXBP5L PKP4 SEMA4B SPIN2B TRMT10A FAM222A AUH AC004825.2 UBL3 SELENOP TERF2 PWP2 GABARAP AP003119.3 LINC00607 TIGAR
FLOT2 ENSG00000269859 DAG1 TEX261 VTRNA1-3 PHTF2 AC104123.1 KMT2C ZNF205 EEPD1 ZNF430 ARPC1B SDC1 SPART-AS1 BCL10 AC002128.2 IGFALS ENSG00000249898 SLC25A32 ANKRD1 PKNOX1 NDUFAF6 ENSG00000257830 ENSG00000226440 ENSG00000272524
MRTFA CBLL1 IL12B MAP1B ENSG00000216331 SNORD58A AGO2 HOXB2 LINC00877 CPSF4L TMA7 ANKRD54 SEPTIN8 AC012313.7 SNRPB2 UTP4 PLK3 RTEL1-TNFRSF6B PUS10 SRCAP MIOX RPAIN DNAAF3 B4GALNT1 SUGT1-DT
ENSG00000230570 LOC107984948 PSTPIP1 ZNF33B FALEC AP000936.1 MIR4317 ZNF680 EIF2B1 JPX RGCC ATP6V0E2 ENSG00000280303 ZAP70 ZC3H4 TRAF3 IRX5 ARG2 TMEM50B DSC2 ENSG00000257097 MCPH1-DT ENSG00000236021 ATF6 PODXL
DGKE SLC18B1 ENSG00000255254 CRACR2B PRKAR2B SKI AC021549.1 NOB1 PSMD2 TM2D3 GOLM2 PKN1 EGFLAM-AS5 SNORA26 ZDHHC16 SOX2-OT LINC01730 RALGPS2 IDH3G LOC124900227 NEPRO-AS1 HINT1 AC068888.2 RSPRY1 SFR1
MAD2L1BP CDK18 MANEAL KANK1 ENSG00000231920 HIVEP1 ENSG00000262728 EEF1G GPATCH2L SRP14-DT CREB3 ZNF394 GOLGA1 NDUFA5 TRAPPC3 RXYLT1 HEY2-AS1 ENSG00000258675 SHROOM3 AL353747.2 AK6 DYM DDHD1-DT NEU1 AFF1
MIR210 SDC4 ATP6V0A1 SIAH2 SDHAP4 ARMC5 BRIP1 UBL7-DT SAXO3 ACTR3B S100A10 FAM13C PPFIBP1 PARD6A AL160290.1 AC003988.1 ENSG00000255723 ADAMTS1 KIF26B CDK16 ENSG00000265451 KIF20B RSPO2 ADGRG2 SMC6
INSIG2 LONP2 VAX2 ZER1 ABCC9 ENSG00000283528 DNM2 TLL1 DENND3 RPL7 MRPS16 RNF220 PPP4R3B-DT WASL-DT PDE4DIP TMEM170A PIN1 ARMC7 MOB4 CLHC1 RBL1 ENSG00000228700 ZBTB25 RAPGEF4 ST8SIA1
SEZ6 DENND4A ANXA3 NRSN2-AS1 AC118553.1 SMG9 PASK SLC1A4 ZNF687 ENSG00000279407 ADGRA1 LBX2 CCNDBP1 DDR1 MIR548AL UPF3A TMEM165 ITGA2 COQ10B SANBR CCDC137 NIN AC007881.3 PTGES3L HDAC10
ZNF708 ZNG1A HIPK2 MED23 TTC12 IRF9 APOO ABHD16A ZBTB12 NPAT RFX3 ZNF345 STAP2 SRD5A3 TAGAP-AS1 KHDRBS2 COMMD8 TMEM179B SKA3 AP003128.1 GNG4 SLC38A9 ENSG00000278962 TIMM22 GINS4
VEZT RNF41 ENSG00000258507 AL353801.3 ZNF701 AC002368.1 REV3L ZNF2 RASSF6 TNFRSF10A PAK1IP1 ENSG00000236068 MED8 IRF2BPL ASPSCR1 GTPBP2 PECR LOC105373974 RPF2 ENSG00000273270 AP005120.1 RPL26 RPL41 SEH1L PRUNE2
AC104187.1 PAXBP1-AS1 AIRIM FAM13B AL353732.1 NR6A1 MCOLN1 ADRM1 WDR24 JAG1 AC087752.3 TUT7 HS3ST3A1 AC010333.3 IQGAP3 TMEM40 ZFX-AS1 POLR3D ENSG00000230091 OARD1 TOP2B PRKCE ZNRD2 MICB IL7
ENSG00000243498 GPATCH8 AC004241.4 OTX1 GCNT2 ENSG00000245904 PNPO PAPOLA PCGF6 DKKL1 AP001107.3 ENSG00000229582 ENSG00000250602 TBC1D14 PCNX4-DT RPL24 ENSG00000272657 SPPL2B ENSG00000229947 AC112236.2 MCPH1 DMRTA1 AP000769.2 ZSWIM7 ERBB3
APMAP FRG1BP SHOX2 COCH SCYL1 HRH3 CELF2 ENSG00000257818 AL139288.1 MAFF ZNF746 TTLL11-IT1 CREBRF NOX5 IL10RB KCNJ10 TMEM105 RNMT GTPBP1 MNAT1 ENPP1 RHBDF1 WWC2-AS2 ACAP3 RCBTB2
STMN3 SMIM26 ENSG00000235308 NKIRAS2 FGF23 ENSG00000242198 EMD ENSG00000236318 BCO2 DENND4B MT-TL1 MTCO1P20 CPT1C SLC35H1 ENSG00000244619 TOLLIP-DT MLF2 CKAP5 ENSG00000279747 FUS PICALM GMPR CHSY1 LPCAT4 MARS1
AVPR1B-DT RUFY2 RALY RCN2 PHF20 CDC50A GRB2 LRP6 EMP1 LINC01101 ATP2B4 RASAL1 ENSG00000265342 RALGAPA1 MYOZ3 SLC9A3-OT1 LOC100421336 TTC9B CFAP161 TSR2 TAOK2 PLEKHJ1 ENSG00000242507 MATCAP1 RNF32
ZNF221 C3orf80 TSNARE1 ELMOD2 WDR7 WFIKKN1 MPHOSPH8 NETO1 AC083843.2 HINT3 HGFAC HS3ST3B1 C11orf98 ENSG00000259342 MET HDAC6 CAV2-DT PJVK VPS33A RPL26L1-AS1 ERV3-1 ENSG00000278966 ADCK5 CD80 AL662844.4
UPP1 CNGA4 FBXO32 MIPEPP3 ABCC3 LHX1 CLDN19 ENSG00000247317 EIF1AD ENSG00000226149 CRIP1 APOL1 ENSG00000238755 BLACE LOC105369908 TSSK6 HPCAL1 DUX4L18 ACTN3 SNRPD2 MSH3 AC242988.1 EN2 RPL9P14 HAAO
ANO7 ENSG00000280022 SLC22A5 KLF6 ENSG00000260007 ABHD14B SYDE2 TMEM208 NEAT1 AC007950.2 FGF1 CAMLG IGDCC4 APOA5 UBE2L3 ENSG00000270876 GOLGA8B LHX4 HSPA1A C9orf78 YAF2 COX18 NAAA INTS10 PTGFR
LOC124904631 RNU6-317P AL356310.1 RPL6 SNORA14B RAB35-AS1 LINC02387 MUC12-AS1 USP9X FOXN3-AS1 CYTH1 H3C10 WDR81 ZNF195 ZBTB6 MARCHF8 HGD ADAMTSL2 EXOC6B MMP20 PSME2P3 GANAB C1orf56 ENSG00000223546 UPF3B
FILIP1L ENSG00000233225 ABCC6 CDK7 BRI3BP UBQLN4 CDRT15P3 CNOT8 CUEDC2 MYSM1 ASAP2 EFL1 SH3PXD2A LOC645967 ENSG00000272556 ISL2 MRPS14 ENSG00000259498 TPD52L2 DR1 BTAF1 KCNK1 EAF2 IL17D GRAMD2B
GPR37L1 HYCC1 RPAP1 ENSG00000264443 SNORD55 ASF1A PRPF40B AC007780.1 APOC4 ABCD4 BX323046.1 ATP8B1-AS1 AL022328.1 MCIDAS ENSG00000259564 GALNT7 ENSG00000204422 PANX1 AC110285.6 MRPL53 SPIN3 SLC25A19 ENSG00000271741 URAHP HBQ1
MSANTD3 MAP3K12 GSPT1 ABL1 LOC100419046 DNAJA2 DGKQ LOC112267969 DNAJC2 RBBP4 ENSG00000226580 HDDC3 CNEP1R1 TRIP6 BCAP29 GTF2A1 LMAN1 LACTB2 EBF4 SF3B5 EIPR1 QNG1 SLC26A3 RNA5SP242 DMD
LOC100506405 COX15 SLC2A8 MRPL48 ENSG00000270243 PEA15 SULT1A2 ANKRD20A3P AC106874.1 FRA10AC1 AC134682.1 MATR3 CRY1 CNOT4 CNKSR1 ROGDI DNTTIP1 CTNNBL1 MIR1238 NARS1 VRK1 ENSG00000251445 CAMP TMEM184C HES5
LRCH3 CZIB AC073283.2 AFDN CLPTM1L AC129915.3 ATP6V1B2 CDC14A DLC1 TMC7 SPRING1 ENSG00000272762 DDX50 SARS2 ENSG00000256372 PMP22 DARS2 AC078802.1 NFS1 IGSF3 PTPRZ1 CCL3-AS1 ALB CCDC120 MAP3K2
OSER1 CALR LINC00896 DVL1 TMEM215 TMEM94 AOPEP CCDC157 APOBEC3B PLK1 SH2D7 XIST BMI1 SLC9A5 IFT80 KRT7-AS MIR3196 OBSL1 AFG2A EXTL3 ENSG00000165121 TMEM181 PEAK3 IGFBP3 RALBP1
PLK2 SMYD2 MROH8 SPRED2 LOC124904634 RNU6-97P EXTL2 ZNF169 SWI5 PTPRN EEF1A1P23 DHRS1 RNF6 GPC1-AS1 ENSG00000267332 SFTA3 RAP1GAP2 VXN ADAMTS17 IMPDH1 FGF17 ENSG00000233396 SELENBP1 NDUFA8 TUT4
PHACTR1 MESD OAS1 RPRD2 EPCAM ENSG00000164616 FCAMR MT-TG RXFP3 EDEM1 ANKRD46 TMED5 ENSG00000273998 ENSG00000228201 PACSIN1 JMJD6 CIDECP1 R3HCC1 GABARAPL2 ABCE1 RAP1B BLVRB ZNF737 CHAC2 SMARCAL1
ZNF775 POGK MTCO1P45 GABPA TMCC1-DT DEK HNRNPR ENSG00000223349 BECN1 AQR ENO2 RBMX CRTC3-AS1 EFNA4 FAF2 AP000911.1 ZC3H12C PEDS1 PSMB10 FASTK SEMA5B WDFY3-AS2 SHROOM2 ENSG00000214999 N4BP1
IFITM2 ODAD4 FOXJ2 SHISA6 ABHD11 MCM7 ENSG00000232912 TMPO-AS1 C1orf21 FOXRED2 TIAL1 TUBB ACACA TLN1 ENSG00000224448 MKS1 CLIP1 ELOVL2-AS1 OAF SRRT ENSG00000257920 AC005013.1 RPL38 F7 LINC01780
FMR1 DUSP12 PTCD3 C6orf89 ZNF581 TAMM41 ETV3 RNA5SP243 TMTC1 HOXD8 MSC FUT5 PRXL2AP1 PHOSPHO2 ENSG00000254522 PKD1L1 ACSL6 EML6 HM13-IT1 MEN1 ZCCHC18 NOC2L WDR62 C1RL-AS1 ENSG00000236643
MIR4470 AC026202.3 RHOD ZNF598 LINC02831 SSRP1 PTPRK CLASP1 MIR301A KAZALD1-DT NEK2 CNNM3 RGS5 AL133396.2 GATB LINC02577 ZNF451 GTF2A1-AS1 ATF7 PGM3 ZNF75D VWA7 LRFN3 IRF2BP2 ENSG00000257767
EHHADH VSIR LRP2 PRMT2IP S100PBP CRIPT TMEM126B GRM1 ARMC1 ZBTB42 GSC LINC02275 ENSG00000232951 ACP3 RNU6-9 SLC38A8 LEMD2 MIR4492 LOC105371240 TOX ZMIZ1 LOC102723324 SS18L1 NOC3L KCNJ11
AC025437.4 DNAL4 RNU6-975P RC3H1 CCNI2 MAU2 C1orf21-DT GDAP1L1 SH2B3 ENSG00000257303 RPH3AL EFNA4-EFNA3 KLHL12 AL161669.1 GIN1 SLC12A2 TAF6L FLVCR1-DT SDE2 CBX8 TRAF6 CALCOCO1 LOC124904686 ENSG00000280571 SGCA
AL160313.1 RBM8A UBASH3B DNER ASPNAT UBP1 SLC2A1-DT EEF1A1P45 ZNF165 NEURL3 PACSIN2 SOX6 HMOX1 SKIL RAD9A TXNDC5 PGM1 DGAT2-DT GSE1 HNRNPL TFG IRF2BP1 ZNF112 SH3YL1 VDAC3
STARD10 TSPAN19 SYF2 TMEM101 ACTL6A ARHGAP21 ANKHD1 RNU2-2 RASSF8 CCDC91 AL158069.1 RMND5B AL117379.1 ZNF516 ABHD4 RPL26P23 ISY1-RAB43 MTMR9 NAIF1 MIR3143 HNRNPM ENSG00000248503 GRHPR POLR3E NYNRIN
BBOX1 SSH1 H2BC3 BDH2 ENSG00000273129 CHEK1 AC145285.2 DBF4B DUBR USP38-DT HYLS1 KCNAB2 BNIP3 SLC7A9 TMEM170B CDC20 RPL11 AACS FEN1 SPPL3 C6orf132 NEK4 AC127537.1 ENSG00000236773 LHFPL4
ENSG00000250910 GTF2H1 UBE2F SCD EVA1A LCN10 FIP1L1 LAMC1 NOC4L APOBEC3C ADM2 AC064807.3 AC004233.3 AC133919.2 HNRNPU SLC25A46 ENSG00000263212 CCDC90B ZNF628 KCTD12 MPHOSPH9 CACYBP ZNF621 RPL17-C18orf32 ENSG00000144785
ENSG00000261067 FKBP2 FOXK1 ENSG00000236255 KMT2A ZNF793 LOC105376944 MORF4L2 MMP15 LAMA5 ENSG00000248121 PHYHIPL OXSM ENSG00000231909 EXOC3L1 RASGRF2 LINC03034 SKIC8 SNCAIP CLU AC015819.2 DUSP4 AC110285.5 HERC1 DXO
DCAF7 SELENOW ENSG00000235102 LOC101928881 GPR183 PLXNA3 ALPP ENSG00000260742 TST ZNF778-DT SDHAF3 AC114956.1 COPG2 SLIRP NCAPG2 SCAF4 PMPCA ENSG00000260281 MYDGF TMEM67 REST LONRF3 CREBBP NBPF12 EGFLAM
SUCLA2 RRM2 CCSER2 IL11RA GPRC5B SHISA2 LSM7 ACVR2A REXO5 CFAP251 TLR1 N4BP2 MTM1 GYS1 ENSG00000249112 PFKFB3 PIDD1 NSUN7 NHLRC3 TMCC3 AC005779.1 ALOXE3 AC010997.2 MAP1A TMEM237
RNASE11 PRORSD1P SP140L MICALL1 ENSG00000260914 MTRF1L RHEB MYLK NFATC1 GINS1 ZW10 ENSG00000283635 ALKAL2 SAFB TMC5 MAX ENSG00000224134 EBI3 ENSG00000270604 ENSG00000236153 CPT1B ENSG00000216519 LOC122526780 TIGD2 MAP3K4
AC007834.1 NIP7 GSKIP PGGT1B GLRX2 ETV4 ASAP3 ASS1 FRK GRB7 TNRC6C DCTN5 ZMYM2 MIR378D2HG PRPF38B HSPA1B SLC40A1 AL137024.1 LCDR AC084781.2 MAVS RN7SL672P ENSG00000244153 STAU2-AS1 TUBB3
TAF8 CDK15 CSHL1 VPS29 ENSG00000225727 PPARA HOMER2 KCTD15 PTPRG-AS1 EBLN3P NCAM1 ENSG00000248101 ATP6V1A MTA2 GPR176 ULK2 ENSG00000206417 AL445645.1 BAMBI ZNF639 PKIG UCHL5 HMSD LAMA1 HAND2-AS1
AC015917.2 PALM SLC2A13 NDUFC2 ACTR2 ENSG00000231840 ORAI2 ALG8 ATP9B SCAMP4 SCAP CSGALNACT2 LY96 ENSG00000249819 ZNF567 ENSG00000231160 LOC124903567 STARD7 DLGAP1 AFAP1L1 DDOST GSEC ACAT2 LOC105369885 BFSP1
RAB5IF ZBED3-AS1 AL158151.3 ERVK3-1 RASGEF1C PIGM ERRFI1 MYBL2 MSH5 ENSG00000249773 SLTM AC138932.5 COQ10A CUL4B KLRG1 MIS12 SNORA13 AFF3 CAPN1 ENSG00000224157 MAPRE2 ENSG00000260173 GOSR1 EPS8L3 ENSG00000259843
NSRP1 FADS6 VTA1 FANCA EMC6 TPST2 NOL9 ZBTB26 DUOX1 AC020978.4 ENSG00000188002 ENSG00000227589 SLC35E3 LLGL2 ZNF585A S1PR1 ZNF223 CCDC186 ABT1 CYB5D1 PLPPR3 KCNMB4 MIDEAS DDX47 HP1BP3
WSB2 SLC30A7 PFN2 SLC44A1 EXOSC2 ANTKMT GM2A MICU1 PARP12 PIGQ ENSG00000276784 ENSG00000267239 FKBP10 PPARGC1A IGHMBP2 ENSG00000228791 DBP ENSG00000229539 ENSG00000270332 ENSG00000228144 DIS3L-AS1 UBC ENSG00000253917 KIF4A ZNF341-AS1
USP36 ENSG00000250247 EIF4G3 CKAP2-DT BCL6B JMY NUP58 DIS3 PPIG ELOF1 CLCN6 KCNA3 ZNF121 GGPS1 LOC780529 MAP3K9 SNORA48 SERBP1 AKR7L ZBTB40 RPL26L1 SNX15 LYZ ZNF74 TP53TG5
DOHH AP003174.1 STX3 RPRD1B GNL3 CIAO2A FAM43A LINC01116 OSBPL7 CWC22 RPS15AP29 SERF2 ARMH2 NKAIN1 MYBPHL AC104984.2 AC139530.1 TNK1 DHODH TMPPE TBCD UCK1 CORO2A RSF1 U2AF1
RNA5SP448 KDM3B ENSG00000259080 LARS2 COPG1 TTC39A-AS1 TSPYL4 FBXL15 RSAD2 STEAP3 VGF IP6K2 PNPLA7 CXCR4 CDH23 CFAP91 NGEF LIAS ENSG00000267228 CCT3 ENSG00000261459 CNTD1 DNAJB13 LHFPL2 LINC01775
FGF13 SNHG5 RNU1-47P KCNJ2 ENSG00000253669 MAK16 HYKK HDGFL3 ZNF606 RBBP6 CHPF2 NDRG3 CENPQ GLOD5 MIR1249 NOTCH2P1 POFUT3 LOC124905258 CROCC ZC3H14 ZNF704 SDAD1P1 ARL6IP6 CXADR ELP2
AC020911.1 BLM DLG4 RN7SL363P PLCXD1 HHEX ENSG00000271284 TFAP2A BCL2L11 MIR5087 ZNF664 TMEFF1 AL078587.1 ADCYAP1 AP001107.5 H3C12 AKAP13 TRAPPC2B MIR3913-1 CMC2 RN7SL2 ENSG00000279329 PRKAB1 WDR90 BRD10
LSR ATN1 TSPYL1 TTC39A RNU6-1154P MGC16275 BAZ1A-AS1 VPS51 ZKSCAN8 ENSG00000264920 UTP25 MTG1 RNASEH1-DT RMND5A DOLPP1 SLC35E2B AC119427.1 BCKDK TOR3A LTBP2 NOSIP SNORD35A AC092953.2 CERCAM TBC1D17
AC027088.2 GTSE1-DT H2BC10 AP000781.1 ENSG00000242180 ZNF30 AKIRIN2 ZNF148 E2F5 MIR22HG CD6 SEMA5A SMG1 TPST1 TP53I3 LRRC75A CPSF1 RABEPK GRSF1 CWC15 EXOSC5 ZNF408 PRDM10-DT RFC1 ENSG00000256206
LRP1B PEX11G UBE2L6 MFAP4 ADAMTS20 RNGTT PROZ SLC7A5 TXNDC11 DCBLD1 ENSG00000231996 AMMECR1L CAPN7 RIT1 ACADVL FBXO38 ZNF236-DT ACTR10 LINGO1-AS1 MAGI2-AS3 MYO19 AL606970.1 CARD8 CCNYL2 PPP2R5A
TRNAU1AP LDLRAD4-AS3 CDS1 KIF1C NOP14 DNAH1 AC133550.3 ENSG00000120709 GDI2 TTLL9 YPEL1 C1QTNF1-AS1 GORAB-AS1 PKLR LACTB RSL24D1 AC074286.1 REXO2 UQCR10 PCNAP4 ANKLE2 CCNG1 ZNF24 RN7SL378P ENSG00000267618
PPP1CC SLC17A2 IL12A-AS1 RNF113A AC124276.1 RAP2A ENSG00000237193 CATSPERQ AL162386.2 HAUS1 MAP3K9-DT CEP68 EIF2B4 JPT1 LAMB1 LINC01278 UFM1 MAP3K5 AC073842.2 IFT172 TBL2 LRATD2 NANS HPF1 SMIM10L2B
ENSG00000255198 FBXO43 ZNF25-DT MIR6892 LIMK2 VIPR1 KIF7 BHLHA15 ENSG00000228015 AC004832.4 DLK2 APPL2 ENSG00000274922 RPS2P23 SPRTN COL4A3 ECD POT1 MYG1 ENSG00000250061 RAB4A AC002456.1 AC004908.2 MSH5-SAPCD1 PARP6
ENSG00000260641 AC128707.1 ART5 POLR2H PRRG2 FEM1B CIAO1 TEX11 MBTPS2 PPP1R35 RNU6-927P MAPK14 AP2M1 RFX1 SMARCD1 PLAGL2 TLE6 HRAS ENSG00000260170 SLC47A2 GRID2 LINC02352 NOVA1 FLT3 STRADB
LHFPL6 ZDHHC2 POU2F2 NSG2 ENSG00000254890 POLA1 PPFIA3 P2RY2 MIR4456 PGAP1 DISC1 ALKBH7 AFG3L1P C9 MYO3A PGCKA1 XTBD1 MED13 SLC5A10 LINC01852 ENSG00000248050 FAM241B PSMC3 ARL14EPL SRSF6
PDIK1L SPTLC1 NPIPB2 MEX3B MED22 CCDC40 ENSG00000268723 ENSG00000227078 AL162497.1 ABCA3 ZNF765 BOD1 AC018553.1 SNTB1 ENSG00000257808 ERN1 DZIP3 SPHKAP ENSG00000273015 ENSG00000272894 TTLL8 UBXN7 LARP4 GBX1 AC090970.1
EDIL3 LINC01271 LOC124903670 SSBP2 RING1 GRB10 CHMP3 PSMG3-AS1 ENSG00000235606 DCBLD2 MIR4716 CLK4 ZNF593 SNORD45C SNORD32A CETN3 MMADHC TRPM7 SZT2 LMCD1 RNF149 CSMD3 SH3GL3 ANKRD34B HNRNPUL2
HES4 NSMF MRPL15 ZNF333 IL15 ENSG00000234928 CFAP70 MCL1 PLIN4 POLR2D TSKU HAT1 ADAM17 TOM1L2 MAMSTR ENSG00000261242 INHBC PIAS2 FOXD3 LHX3 AKR1C2 ATXN10 CASP5 MRPL32 AKAP10
LARGE2 LHFPL5 YJU2B BLCAP METTL8 LINC02193 TAF1A-AS1 MDGA2 SETD9 NCOR1 ODC1 NFKBIL1 PTPRCAP FXR1 AGFG1 MIPOL1 PGAM5 UBR1 CDH13-AS2 TRIM7 CASP4 SURF4 ENSG00000227175 ALOX12B COA7
SNAP91 RNVU1-28 ITSN1 ETS1 AC013565.3 ENSG00000230457 ABITRAM RASGRP2 PYGO2 CNTNAP5-DT SEMA4C TRIM56 RASSF3 OAZ2 PPP1CA ENSG00000232241 PKP2 ENSG00000198106 ENSG00000260714 ZFR MIGA1 NFKBIZ MAD2L2 AL023806.1 RPS15P9
